# peptidoglycan transport

Organism: Bos taurus
Source: Gene Ontology annotations
Aspect: biological process
Evidence codes: IEA electronic annotation; ISS sequence or structural similarity

The directed movement of peptidoglycans, a class of glycoconjugates found in bacterial cell walls, into, out of or within a cell, or between cells, by means of some agent such as a transporter or pore.

Genes annotated directly (2):
- SLC15A3 (solute carrier family 15 member 3): involved in, IEA
- SLC15A4 (solute carrier family 15 member 4): involved in, ISS; IEA

Identifier: GO:0015835
Synonyms: murein transport
Parent terms: is a nitrogen compound transport; is a carbohydrate derivative transport
